Organism: Homo sapiens
Source: miEAA, miRPathDB GO Biological process mature

microRNAs (5):
- hsa-miR-146a-5p
- hsa-miR-199a-5p
- hsa-miR-223-3p
- hsa-miR-451a
- hsa-miR-490-5p

microRNA set: regulation of neuroinflammatory response
